# JL1

Organism: Homo sapiens
Source: Harmonizome dataset CCLE Cell Line Gene Expression Profiles
Set type: cell line
Association: gene-cell line associations by differential expression of gene across cell lines
Measurement: gene expression by microarray

cell line derived from pleura (Cancer Cell Line Encyclopedia)

High expression (310):
CDH11, USP40, THBS3, CCDC184, CEMIP, RPL37A, TBX18, RETREG2, STK25, PNMA2, SHC1, MPZL1, TMEM200B, GPR176, FBXO36, GDF5, PKD1L1-AS1, LOC100506929, ATG9A, MRAP, RAPH1, PEAK1, PRMT5-AS1, STAT3, ASAP1,
TRIP12, HYCC1, PSG4, HTR2B, DRAM1, GALNT13, GPC1, PSG5, CHPF, CD200, IL6, HDLBP, SMAD3, GRAMD2B, PSG1, C1R, MC5R, GPRC5B, TCTN2, STX4, THBS2, APOBEC3D, TMEM127, PSG2, AQP11,
IQCK, ARNT2, CCR3, LRRC41, ATP13A3, RRAD, PSG11, SULF1, ADGRG7, BMPER, ADAMTS1, LMAN2L, TANC1, ITSN1, EVI2A, PARP3, PAPPA, PTPRF, COLGALT1, TMEM43, HSPG2, LOXL2, ANKFY1, ENTREP2, SOD2,
C1S, ADAMTS5, MEX3D, TENM2, ATG7, COLEC10, WNT2B, EMC1, PDE10A, ANKRD30B, CFB, SLC16A1, GNA12, RAB11FIP3, MAP4, NECAP2, ABCC1, ABI3BP, FAM234A, EVC, GIGYF2, TNFSF18, ARMC9, PID1, FBXL7,
COL3A1, EPG5, MEGF6, ICAM1, MATN2, RAB3GAP1, IFT54, IP6K3, EPHA4, FLNC, VPS13D, KIF13A, UBE3B, WBP1L, BFAR, SEPTIN2, WTAP, SHC3, NXPH2, MYO1C, ZNF641, PHTF2, APOBEC4, BOK, PIEZO2,
MBTPS1, KPNA6, PTPA, VPS39, NPPB, TNFRSF11B, KRTAP9-4, TMEM87B, TRIM58, GRINA, SGSH, PDAP1, DOCK1, ROR1, TRIO, MROH2A, CYBRD1, RGS7, PSG9, HCN4, ANO6, CSRP3, SIPA1L3, DAGLB, MAEA,
ATG13, GSPT1, CRB2, PARN, LOC541472, ATP6V1G3, CCDC80, UGGT1, SQSTM1, KIF1C, HYI, SPATS2L, NUCB1, RAD18, ATP10D, PRKAR1B, AHDC1, PTPRJ, MGARP, RDH10, CKAP4, CPA4, GALNS, VLDLR, MYRF,
IL32, LRRN1, HEG1, CHPF2, SLC39A14, KDR, UBE2F, CASP8, NOTCH2, PAK2, SERPINH1, MICAL2, SARM1, COL8A2, HTR1D, C1RL, NFE2L1, CNTN3, ABI2, DNAAF5, CD151, TOMM34, CDH13, HPD, B4GALT1,
HSD3B7, PSG3, KANSL3, TMEM248, MAP1LC3B, TXNRD1, EHD2, APBB2, C1orf198, ST7L, BAD, SERPINE1, TXLNA, PTPN14, LOC646214, MGAT4B, CLIP2, NRP2, APP, ADAM17, ADCY3, TMEM185B, DHRS3, TLN1, FAM168B,
GPR137, PI4K2A, TOR1AIP2, TMEM231, FMO6P, SDF4, NOP14-AS1, RBMS1, AGPAT3, SBNO2, POSTN, PRKCA, JUND, SORCS2, SMYD3, DAG1, ATP2C1, RFX2, RCAN1, CALHM2, SFT2D3, ZDHHC7, FAM220A, NDUFA10, ITGA3,
PCDHB13, RNF41, CYB5D1, SMURF1, KCTD20, IQGAP1, SLC38A7, CCDC71L, KIRREL1, TTL, PLA2G15, SND1, ZNHIT1, OBSL1, CLIP3, TIMM22, SKIC2, RNH1, CCL2, SBSPON, SH3PXD2B, PCDHB14, PTGIS, TMEM44, ATN1,
NCOA7, MTSS2, TRIM8, IFNB1, CUX1, SLCO2A1, CLIP1, MOXD1, ZFP36L1, ZFAND3, VEGFC, HIC1, CDH2, METTL22, UBE4B, GATA6, PDE5A, PANX1, SNX33, EFEMP1, PDLIM4, PAFAH1B1, FGD6, DPY19L1, RHBDD2,
PLEKHA3, RNPEPL1, AFAP1, LINC00323, LACTB, MANBA, FAM182B, C1QTNF1, GFRA1, TRPC4AP

Low expression (368):
IFI27L1, SMDT1, MRPS31, SNHG10, NIPSNAP1, MGC16025, WFDC10A, BBOX1, CISD1, AMY2B, CENATAC, DCLRE1C, RNPC3, ABCD3, DCDC1, DAOA, FBXO24, TRMT13, NAA16, NOL12, UCHL3, BAP1, LINC01816, FDX1, ENGASE,
SETD3, LOC90834, KRT81, TRAV39, CWF19L2, RBM17, LIPF, ACYP1, ALKBH8, PRKAB2, FCN2, MTIF3, ZNF684, SULT2B1, SNORA25, LYSET, GRM3, SLC35A3, ARGLU1, JAML, HSPA14, ACP6, LRRC39, ABI1, CDHR3,
ZNF248, LINC01551, CLASRP, SNRPD3, FSCN2, SCARNA17, SPATA31F1, MLLT10, ABCB7, TLX2, NPAT, NAGA, NFXL1, RWDD3, GLMN, GRIK4, LRRC28, TRAV26-2, RBM26, NDUFA5, MYSM1, NPRL2, CCDC142, RSRC2, ENO1-AS1,
TAF3, PCP2, MINDY1, CLK1, UNK, CXCR2, LOC339593, ABCC11, LAX1, SLC35A1, FLJ38717, LOC648987, FCRL1, HOXC12, FGFBP3, NSG2, PRR14L, CCDC150, RSRP1, SUGT1, EXOSC8, AGL, LOC100506403, FAM135A, SNORD8,
SASS6, TRAV13-2, NSUN6, HSPBAP1, MAP1LC3C, NDUFA12, FAM99B, CPAMD8, UFD1, GON7, TDP2, GPATCH1, ZNF792, TGDS, GEN1, USPL1, PHF24, LUC7L3, DCLK3, EBLN2, SFXN5, LRIF1, ANO2, INSM2, EXTL1,
OFD1, CRYBB2P1, AFG3L1P, GNRH1, IKZF3, CPAP, BCKDHB, FLJ45513, AASDHPPT, TBC1D31, ADCY4, PDSS1, ZDHHC20, SRSF8, SDF2L1, LOC100289230, DECR1, GSTA3, PRPF18, ERVK13-1, MTFP1, MSANTD2, GPR32, MCEE, HOXC8,
FOXL1, B3GALT5, IDI1, LOC100507630, VRK1, AFMID, MAB21L3, FAM162B, GPD1L, POLG2, GNE, PI4KA, ACSM5, ATP5MG, CUL5, LOC100131564, ATP5IF1, KBTBD3, DNAJC3-DT, NR2C1, EFCAB11, PDK3, NMRK2, PRPH, PRKAG3,
PTBP2, RPS19BP1, PAXBP1, SRSF11, DHTKD1, INTS6-AS1, LRRC56, HAPLN2, EAF2, SDHD, MIR17HG, TUBGCP5, RPS6KA5, NFRKB, IBA57, ZNF80, COG6, LOC100506302, ILDR2, CCL19, INTS6L, COMMD3, OR7A10, DLEU1, MIA2,
SUCLA2, CMYA5, MYCBP2, NUP58, FKBP6, AHSA2P, DAPL1, CLTC-IT1, PIGP, POLR3GL, LINC00612, S1PR4, DLEU2, DSCC1, BCL2L10, CCAR1, AK7, ZNF202, SECISBP2, CCDC12, CPO, HR, GARIN6, SLC35D4, IGLV6-57,
CHAMP1, GOT1L1, CDH19, GPALPP1, TDRD3, ARX, UBL3, PPA2, PUS3, HEXD, UBE2D1, TEKT5, NPFFR2, ATP23, DNAJC28, NDUFB1, DBT, EP300, ACAT1, PITPNC1, NHLH2, OTUB2, ZNF326, ETNK1, GGA1,
MPHOSPH10, MTRF1, GSKIP, NKTR, BASP1-AS1, EIF3D, RPAP2, LOC441666, BIRC7, EPO, USP6NL, CAGE1, HDAC1, OLAH, ALAS1, CES3, TMEM14A, MTF2, CSTF3, MATCAP1, MACF1, SUCLG1, WDR91, AMDHD1, CEP131,
TNP1, FAM209A, FOXRED1, N4BP2, BORA, GNMT, RPAIN, YY1, RFESD, DAOA-AS1, LOC100505918, SNTG2, FAM217B, CMBL, ADAM5, TAT, PDE6C, RPAP3, WBP4, GK5, PTPN4, SPIB, AAK1, PHF19, ZNF235,
C1D, CCDC18, KLHL42, NIPA2, LRRC18, LOC644656, USP28, LOC284648, INTS6, RXYLT1, TRIM52, AKAIN1, CEP152, FUT5, LINC01023, ZGRF1, ALG13, ZNF485, SETDB2, TBCCD1, SLC25A15, TDP1, LOC100505912, LOC100506331, CDKN2D,
GTF3A, POLE2, ZNF688, CLEC2D, EIF2A, ATG4C, PURA, RIPPLY3, SNX2, TUBE1, APOC1P1, CFTR, SFRP5, CCNL1, KBTBD6, MICU2, REM2, KLHL9, TMSB4Y, DMAC2L, MAGEB1, TFAM, DCAF13, EXOG, MREG,
ZNF700, KCNRG, SPX, NUDT15, NUDT4, NUDCD2, THOC1, GPN3, LOC151174, MRPL57, ESD, ZNF540, TMIGD2, NKIRAS1, TIGD4, HMBS, SNHG7, UBE3D
